deSUMOylase activity
Arabidopsis thaliana, Gene Ontology annotations

An thiol-dependent isopeptidase activity that cleaves SUMO from a target protein to which it is conjugated.

Identifier: GO:0016929
Synonyms: SUMO-specific isopeptidase activity; SUMO-specific protease activity
Parent terms: is a cysteine-type peptidase activity; is a ubiquitin-like protein peptidase activity
Aspect: molecular function
Evidence codes: IBA biological aspect of ancestor; IDA direct assay

Genes annotated directly (1):
- AT3G48480 (Cysteine proteinases superfamily protein): enables, IDA PMID:38641663; IBA

Genes annotated directly: enables, IBA (7):
AT4G08430 AT5G45570 ESD4 OTS2 ULP1A ULP1B ULP1D
